Organism: Mus musculus
Source: DIANA-TarBase v9

Targets supported by HITS-CLIP (4):
Bach2, Cpne3, Ifrd2, Sdc1

microRNA: mmu-miR-6937-3p
